Organism: Homo sapiens
Source: Harmonizome dataset GeneRIF Biological Term Annotations
Set type: biological term
Association: gene-biological term associations from literature-supported statements describing functions of genes
Measurement: association by literature curation

Genes (74):
ABCG2, ABL1, ACE, ADAR, AICDA, AKAP13, APAF1, BCR, BMI1, BTG1, CASP8, CBL, CD59, CEBPD, CLECL1, CTNNB1, CXCL12, CXXC4, DNMT3A, E2F1, EIF4E, EZH2, F2R, F8, FGFR1,
FLT3, GATA1, GSK3B, HES1, HMGA2, HOXA9, HRAS, ID4, IDH2, IFNA1, IGF1, IKZF1, IL3RA, ITGAM, JAK2, JUNB, KIR3DL1, KITLG, LEP, MECOM, MIR150, MIR223, MIR328, MKNK1, MMP9,
MYB, NFKB1, NOTCH1, NPM1, NR3C1, PCBP2, PIK3CD, PLAUR, PPIA, PPP2R2B, PRDM2, PTAFR, PTHLH, SELE, SELL, SET, SIRT1, SLC75A1, THPO, TKTL1, UCK2, VEGFA, VEGFC, VWF

Gene set: blast
